Organism: Homo sapiens
Source: DSigDB
Evidence: text mining of abstracts

Genes named with it (1):
- RHO (rhodopsin): PMID 20944936, 20873697, 23836953, 24264034, 24735005

Compound: Ketorolac tromethamine
